# Interstitial Cell (Medullary), Kidney

Organism: Mus musculus
Source: CellMarker 2.0
Tissue: Kidney
Condition: normal

Marker genes (1):
- Ptgs2 (prostaglandin-endoperoxide synthase 2): experiment (PMID 30826016)

Papers: Representation and relative abundance of cell-type selective markers in whole-kidney RNA-Seq data. Kidney international 2019 (PMID 30826016)
